Transcription factor: ERG (ETS transcription factor ERG) (part 1 of 11)
Species: Homo sapiens
Database: UniBind robust binding sites
Method: ChIP-seq peaks with a well-placed motif match, within 1000 bases of a transcription start site; from most of the collection's experiments

Genes with a site, most supported first (26909):
EXOSC4, AC109322.1, ENSG00000290230, FIRRM, METTL18, TSSC4, KBTBD4, NDUFS3, KDM5A, CCDC77, SCAND1, RAD1, BRIX1, TRIM41, SFT2D1, LOC100289495, RGS5, NUF2, LOC127814295, ZNF408, ARHGAP1, COPS7A, AC125494.3, ENSG00000288814, ALG10B,
DUSP6, ARPC3, HMGB1, USPL1, AP2B1, CLTC, AC091271.1, MYL12A, AP005329.3, ZNF121, LOC124904731, ERVK3-1, RPS7, LOC124907726, DDX18, NIF3L1, PPIL3, ARPC2, SNRPB, SNRPB2, AL034428.1, Z99774.1, MIATNB, ENSG00000275942, ENSG00000276991,
ISY1, ISY1-RAB43, ENSG00000288996, FLJ38576, ENSG00000248925, PDCD6, PDCD6-AHRR, RPL37, SMIM15, ENSG00000251279, INTS1, TUT7, IPPK, AURKAIP1, MUL1, TAF12, ADPRS, CAP1, LYSMD1, ENSG00000163156, RPS27, ITGB1-DT, TSG101, ENSG00000289499, CPSF7,
SDHAF2, ENSG00000256591, INTS4, MPZL3, ALG10, CCNT1, ATXN2, ATXN2-AS, POMP, ENSG00000289569, METTL3, ATP6V1D, EIF2S1, NOP10, NUTM1, TBL3, ENSG00000277602, ENSG00000260851, MAP2K3, SEC14L1, SNHG20, SCARNA16, MIR6516, RNMT, MIMS1,
ZNF561, ZNF561-AS1, NR1H2, AC010327.5, AC010327.7, STAM2, AC079790.2, NDUFB3, HYCC2, FKBP1A, ENSG00000274322, MIR6869, IDH3B, ENSG00000228293, TMEM230, Y_RNA, XRN2, AL117332.1, ATP5PF, GABPA, THUMPD3, AC026191.1, KIF9, KLHL18, ENSG00000174840,
AC092418.2, SENP7, NCBP2, NCBP2AS2, CYP4V2, NUP155, NSA2, GFM2, WDR36, AC008572.1, PAIP2, RBM22, UBLCP1, ENSG00000288764, SNRPC, MAP3K7, COQ3, STYXL1, MDH2, TNPO3, TPI1P2, MINCR, SAXO1, RRAGA, CAAP1,
FBXW2, B3GALT9, SURF6, CDK11A, ENSG00000227775, ENSG00000229388, S100PBP, YARS1, ZMPSTE24, ENSG00000259943, TAF13, SNRPE, UTP25, BMS1P4-AGAP5, BMS1P4, ENSG00000290737, GLUD1P3, SELENOH, ENSG00000254732, B3GAT3, VPS51, SENP1, PFKM, TMBIM6, TMBIM4,
ENSG00000228144, ACTR6, UQCC6, RPL6, GTF2H3, EIF2B1, GOLGA3, TPT1, ENSG00000170919, IPO4, AL136295.17, TINF2, ENSG00000289979, PSMA3-AS1, ARID4A, SRSF5, FSIP1, LOC105370941, SNAPC5, MIR4512, UBL7, UBL7-DT, MEF2A, UQCC4, MRPS34,
EME2, SH2B1, AC133550.3, ZNF668, ZNF646, NIP7, COG8, OVCA2, AC090617.10, COX10, COX10-DT, PSMD12, ENDOV, RNF213-AS1, SNRPD1, C18orf32, AC100778.3, MIR1539, RPS15, SIRT6, ANKRD24, EIF3G, C19orf53, AC008686.1, TSSK6,
NDUFA13, ENSG00000258674, ATP13A1, ERCC1, ZNF581, TRAPPC12, TPRKB, DGUOK, UNC50, COA5, RALB, PPIG, HSPE1, HSPD1, HSPE1-MOB4, XRCC5, RNF25, STK36, STK16, GLB1L, STK11IP, ATG16L1, AL035420.1, NORAD, SNHG17,
STK4, STK4-DT, DDX27, AL357033.3, CFAP298, CFAP298-TCP10L, FANCD2, ENSG00000291078, ULK4, ARIH2, ARIH2OS, GLYCTK, ARF4, PSMD6, U2SURP, U2SURP-AS1, AC092944.1, ZMAT3, ACOX3, TRMT44, BOD1L1, MIR5091, UBA6, UBA6-DT, UTP3,
ANKRD17, ANKRD17-DT, GSTCD, INTS12, RAPGEF6, SRA1, RARS1, MGAT1, ENSG00000280161, TOMM6, RPF2, ECHDC1, TBPL1, LOC128092253, PDCD2, ENSG00000235944, ENSG00000291099, DBNL, FASTKD4, ZNF394, PPP1R35, PPP1R35-AS1, CYREN, LUC7L2, MRPS33,
UBXN8, ERLIN2, LOC102723701, BRF2, THAP1, ENSG00000286837, RRS1, RRS1-DT, PEX2, ENSG00000288756, VIRMA, VIRMA-DT, PUF60, ENSG00000287222, ASB6, LAS1L, MORN1, RER1, MTF1, LOC101926907, ITGB3BP, EFCAB7, ENSG00000223745, DR1, DNTTIP2,
AL356488.2, SCARNA2, GNAI3, ENSG00000290117, OTUD7B, CRTC2, TPM3, UBE2Q1, MRPL24, PIGM, COPA, NCSTN, SMG7-AS1, SMG7, ACBD3, TOMM20, WDR37, TAF3, NSUN6, ACBD5, AL160291.1, ITGB1, HNRNPF, BTRC, ITPRIP,
ZDHHC6, VTI1A, TRIM66, RPL27A, HPS5, GTF2H1, SLC39A13, SLC39A13-AS1, TMEM258, FEN1, MIR611, BANF1, EIF1AD, IGHMBP2, MRPL21, FCHSD2, ANKRD42, MTMR2, BUD13, BUD13-DT, ZNF384, ENSG00000289303, EMG1, PHB2, ENSG00000290146,
PRKAG1, PYM1, LLPH, LLPH-DT, KRR1, CORO1C, ALKBH2, SFSWAP, ZNF26, ERCC5, MAPK1IP1L, ZNF410, ENSG00000279140, GOLM2, ENSG00000289277, BBS4, HIGD2B, NGRN, CHD2, MIR3175, SNRPA1, SNRPA1-DT, WDR24, Z92544.2, KCTD5,
ENSG00000279901, FBXL9P, TMEM208, DDX19A, DDX19A-DT, SCO1, ADPRM, TEFM, DHX8, LRRC46, MRPL10, VMP1, PTRH2, MYL12B, ANKRD12, CHMP1B, AC011731.1, ZNF397, ADAT3, SCAMP4, DPP9, FAM32A, CHERP, AC008764.6, USE1,
DPY19L3, DPY19L3-DT, CCDC9, AC008532.1, PIH1D1, NOSIP, PRRG2, EPN1, AC008735.2, ZNF787, ZBTB45, NOL10, RN7SL832P, C2orf42, CHCHD5, NFE2L2, AC079305.1, RBM45, STAT1, EIF4E2, TIGD1, MIR5001, FAM110A, KIF3B, ENSG00000287850,
AAR2, DNTTIP1, WFDC3, ADNP, RTEL1, LTN1, AP001432.1, THOC5, TOMM22, ENSG00000228274, RBSN, ENSG00000289750, ENSG00000272146, RPL24, ENSG00000244119, RPL32P3, MRPL3, LOC105374114, TRA2B, ZNF721, PIGG, SEC31A, ZGRF1, LARP7, RPS3A,
FBXW7, MIR4453HG, MIR4453, NSUN2, SRD5A1, ZNF622, ENSG00000289112, AGGF1, ENSG00000285000, DDX46, FAF2, EXOC2, ENSG00000271727, ZNF165, AL121944.1, C6orf89, BYSL, MED20, ENSG00000288721, CCDC28A, CCDC28A-AS1, PPIL4, LSM5, KBTBD2, ENSG00000288746,
NUDCD3, PURB, AC004854.2, PMS2P3, PDAP1, BUD31, MCM7, ALKBH4, LRWD1, MIR5090, AC083862.3, CCAR2, FNTA, VCPIP1, C8orf44-SGK3, RMDN1, SLC25A32, DCAF13, NDUFB9, TATDN1, ZNF696, PUM3, ENSG00000289552, RPS6, STOML2,
SECISBP2, MIRLET7A1HG, ERCC6L2-AS1, ERCC6L2, TEX10, NUP214, ENSG00000282933, CDK11B, FO704657.1, LZIC, NMNAT1, AL357140.2, TMEM222, SF3A3, DMAP1, ENSG00000290013, EXTL2, LRIF1, AL360270.3, LOC105371729, SSR2, SMG5, TMEM79, AL592295.4, AL592295.5,
ALDH9A1, ENSG00000215838, TMCO1, ENSG00000224358, SCYL3, DARS2, CENPL, LOC124904530, SNAP47, JMJD4, SEC24C, LOC124902453, FRA10AC1, NOC3L, HIF1AN, ARFIP2, TIMM10B, ENSG00000283977, ZNF143, ZNF143-AS1, CTR9, KIF18A, METTL15, ENSG00000246250, TMEM223,
MIR6514, SYVN1, CDC42EP2, LTO1, ANKRD42-DT, PAFAH1B2, ENSG00000254678, ROBO3, FOXRED1, SRPRA, NCAPD2, MRPL51, ING4, AC125494.1, C12orf57, RNU7-1, U47924.2, INTS13, FGFR1OP2, ATG101, TBC1D15, APPL2, AC078874.1, RIC8B, ENSG00000257545,
PSMD9, ENSG00000256950, AC069503.4, MRPS31P5, TM9SF2, SCFD1, PNN, PNN-AS1, AP5M1, EXOC5, GPATCH2L, AC016526.4, TEX22, AQR, GALK2, COPS2, ENSG00000259467, ENSG00000273674, AP4E1, SNX1, DPP8, MAN2C1, ENSG00000260274, SEC11A, ENSG00000275674,
AC106028.2, AC106028.4, RHOT2, MAPK8IP3, LOC101929566, GSPT1, ERI2, METTL9, NSMCE1, NSMCE1-DT, ALDOA, AC093512.1, CFAP20, ENSG00000260927, DDX19B, ENSG00000260537, C16orf46, ENSG00000245059, GOSR1, CCT6B, ZNF830, PEX12, NKIRAS2, DNAJC7, PSME3,
GOSR2, ENSG00000261886, ENSG00000262633, SNF8, ENSG00000289021, NME1-NME2, NME1, DDX5, CEP95, PGS1, AC139530.1, ENSG00000262660, MRPL12, P4HB, MYL12-AS1, NDUFV2-AS1, INO80C, ENSG00000267140, ENSG00000289891, POLI, ENSG00000277324, ENSG00000288906, CATSPERD, LONP1, PPAN,
PPAN-P2RY11, ZNF875, PLEKHG2, RPS16, RPS19, ZNF45, ODAD1, CYTH2, LOC105372430, MYADM, RPL28, ZNF837, SLC30A6, SLC30A6-DT, ACYP2, MTIF2, ENSG00000273763, ACTR2, UBOX5, FASTKD5, TRMT6, MCM8, ENSG00000286235, XKR7, RAB5IF,
SNHG11, STMN3, RTEL1-TNFRSF6B, ENSG00000268858, MORC3, AP000692.2, VPS26C, AP001412.1, MCM3AP, YBEY, BCL2L13, TOP3B, TFIP11, TFIP11-DT, RPS19BP1, SNU13, C22orf46P, TUBGCP6, ENSG00000288871, TRNT1, TADA3, ARPC4, ARPC4-TTLL3, XPC, LSM3,
WDR48, SCN11A, CCDC51, TMA7, RPL29, EOGT, ENSG00000244513, ZBTB11, ZBTB11-AS1, ENSG00000272662, TIMMDC1, GSK3B-DT, TOPBP1, ENSG00000291042, SERP1, EIF2A, CCNL1, RPL22L1, ALG3, EEF1AKMT4, EEF1AKMT4-ECE2, RCHY1, THAP6, CCNI, ENSG00000289496,
CCNG2, PLAC8, AADAT, MED10, ENSG00000287031, GOLPH3, ENSG00000272086, TTC23L, TTC23L-AS1, ENSG00000177738, PIK3R1, LNPEP, PGGT1B, AC008494.3, PHAX, AFF4, SAR1B, SEC24A, HSPA9, FBXO38, ENSG00000247199, GRPEL2, ENSG00000285736, CSNK1A1, RPS14,
FAM50B, H4C3, DCPH1, RMND1, PSMB1, RBAK, RBAK-RBAKDN, COA1, TMEM248, PEX1, RBM48, ZKSCAN1, WASL, WASL-DT, STMP1, PCM1, MAK16, RPS20, SNORD54, ENSG00000253603, VPS13B, VPS13B-DT, DSCC1, NDRG1, ENSG00000272172,
DMAC1, CREB3, TLN1, MIR6853, CKS2, TBC1D2, SMC2, LRSAM1, RPL12, LRRC8A, KYAT1, FUBP3, PMPCA, ENTR1, PGK1, NKAP, ENSG00000158747, MICOS10, MICOS10-DT, ENSG00000270136, LINC00339, LINC01635, ENSG00000289694, ENSG00000289452, MED18,
AKIRIN1, JUN, PSRC1, ST7L, CAPZA1, NRAS, SEC22B, VPS72, PSMD4, POGZ, SDHC, KLHL20, ZBTB37, GAS5, TOR1AIP1, AL353708.3, FBXO28, SNORA14B, CDC123, NUDT5, MINDY3, SELENOOLP, PDSS1, ENSG00000279212, DDX50,
ECD, FAM149B1, ATAD1, CFL1P1, CHUK, ENSG00000227492, NOLC1, SIRT3, PSMD13, ALKBH3, SF3B2, ANKRD13D, C11orf24, LOC105369363, FADD, RNF121, XNDC1N, XNDC1N-ZNF705EP-ALG1L9P, RPS3, SNORD15A, FAM76B, CEP57, UBE4A, GAPDH, M6PR,
ETV6, KMT2D, AAAS, BLOC1S1, ENSG00000258311, RPS26, AC034102.3, XPOT, CRADD, METAP2, KCTD10, UBE3B, BRAP, ACAD10, PTPN11, PRKAB1-AS1, PRKAB1, CFAP251, KMT5A, DDX55, MRPS31, ENSG00000203441, ING1, ARHGEF7, AL353704.1,
RABGGTA, AL096870.6, AL096870.8, KLHL28, TOGARAM1, ANGEL1, UBR1, PDCD7, ZWILCH, RPL4, AAGAB, IQCH, FBXO22, DET1, ENSG00000173867, AP3S2, TM2D3, ENSG00000289028, TRAF7, SNORD60, SNHG19, ENSG00000281010, ENSG00000215154, LOC652276, PALB2,
DCTN5, POLR2C, CIAO2B, CES2, PLA2G15, CDH13-AS2, HSBP1, ENSG00000288849, TAF1C, ZNF594, KIAA0753, LOC122526780, TXNDC17, SUPT6H, SDF2, NF1, MIR4733HG, VPS25, RPL27, EFTUD2, DNAAF19, ENSG00000262879, MRPS23, SUPT4H1, MTMR4,
ENSG00000289147, EXOC7, YES1, SEH1L, HDHD2, ICAM1, ZNF700, ENSG00000267179, ZNF791, ZNF490, FBXW9, ENSG00000289378, CARD8, VRK3, ZNF473, U2AF2, ZNF256, ERLEC1, ENSG00000115239, ENSG00000289065, PPP3R1, SNRPG, MRPL53, TGOLN2, ENSG00000290110,
USP39, C2orf68, KANSL3, RPL31, AC016738.1, ORC4, MBD5, CWC22, HIBCH, NDUFS1, EEF1B2, ATIC, MTERF4, ENSG00000289253, YWHAB, AL008725.1, ACOT8, ZSWIM3, ZNF335, SLC35H1, LOC124904917, DPM1, MOCS3, ZFP64, RTF2,
MTG2, ENSG00000289537, TPD52L2, SNAP29, PI4KA, PPIL2, SNRPD3, GUCD1, GGT1, EIF3D, GGA1, MIR1281, SYCE3, MTMR14, RPL15, NKIRAS1, AZI2, ZCWPW2, CCDC71, GNAI2, CGGBP1, C3orf38, PCNP, SLC35A5, ATG3,
ARHGAP31, WDR5B, ENSG00000242531, WDR5B-DT, RUVBL1, ATR, DHX36, PDCD10, AC061708.1, NDUFB5, MRPL47, ENSG00000288698, OPA1, EEF1A1P23, LSG1, FBXO45, WDR53, TMEM128, ENSG00000289032, SH3TC1, CCDC149, SLC30A9, CEP135, CXCL8, G3BP2,
SDAD1, HELQ, MRPS18C, PPID, CCNH, ENSG00000285190, AC009126.1, AFF4-DT, ETF1, ENSG00000289155, APBB3, SLC35A4, WDR55, HARS2, HARS1, THG1L, ABT1, ZNF184, AL021918.5, ZSCAN23, PEX6, CUL7, LTV1, MTRF1L, TFB1M,
WDR27, C6orf120, ENSG00000285733, NUDT1, MRM2, ENSG00000286192, ACTB, ZDHHC4, HUS1, LOC100996437, PTPN12, DMTF1, DMTF1-AS1, TMBIM7P, GATAD1, SDHAF3, TECPR1, ZSCAN25, PSMC2, RINT1, CALU, MTPN, ZNF398, ZNF425, RN7SL521P,
MTMR9, AF131216.4, TRIM35, PTK2B, YWHAZ, AC083843.2, ENSG00000289405, CHRAC1, ZNF7, TOMM5, ENSG00000256966, EXOSC3, SPTLC1, GOLGA1, SLC25A53, MRPL20, ENO1, ENO1-AS1, USP48, EIF3I, TMEM234, AGO3, ZNF684, EBNA1BP2, CFAP57,
MIR6733, NSUN4, ORC1, PRPF38A, MAGOH, MAGOH-DT, USP1, DNAI4, MIER1, ENSG00000289394, TRMT13, SASS6, MRPS21, ZNF687, ZNF687-AS1, MDM4, ELK4, CD46, C1orf74, LINC00467, ENSG00000287033, GPATCH2, SPATA17, MIA3, WDR26,
TTC13, ARV1, COA6, COA6-AS1, SH3BP5L, MIR3124, ENSG00000232807, BMS1, ZNF239, CSTF2T, NFKB2, ABLIM1, TMEM216, ENSG00000260233, ZNRD2, KAT5, NUMA1, LRRC51, LRTOMT, CHORDC1, ENSG00000280367, BIRC2, ENSG00000288833, DCUN1D5, NPAT,
ATM, ATP5MG, AP001267.1, ENSG00000285827, RPS25, TRAPPC4, ENSG00000283704, MSANTD2, MSANTD2-AS1, CCDC15, CCDC15-DT, PYROXD1, CAPRIN2, LINC00941, AC010198.1, YARS2, AC087588.3, DDX23, TFCP2, MYG1, MYG1-AS1, ZC3H10, MYL6B, CCT2, MIR3913-1,
MIR3913-2, ALDH1L2, WASHC4, SPRING1, RNFT2, ENSG00000286586, VPS33A, ENSG00000256861, PXMP2, POLE, ENSG00000256632, ALG5, SUCLA2, NUDT15, DIS3, PIBF1, NAXD, NAXD-AS1, GMFB, CHURC1-FNTB, CHURC1, DLST, GTF2A1, GTF2A1-AS1, EMC7,
PGBD4, RSL24D1, ADAM10, ENSG00000286897, PPIB, TRIP4, EDC3, LOC101929408, ENSG00000272888, ENSG00000289200, REXO5, PPP4C, MIR762HG, MIR4519, LONP2, NUTF2, ZNF23, ENSG00000247324, ADAT1, KLHDC4, CHMP1A, SPATA33, ZNF594-DT, PHF23, WRAP53,
LINC00324, AC135178.4, KRABD2, POLDIP2, VMA12, ENSG00000258924, MIR4733, ODAD4, SP2, ENSG00000264920, POLG2, RPL38, AC120024.1, SLC38A10, CYBC1, AC132938.6, WDR45B, ENSG00000279613, AP000894.4, LDLRAD4, ARK2N, ZNF407, AC012615.1, AC011498.1, GPR108,
TRIP10, ZNF557, MBD3L3, IER2, ADGRE3, ZNF333, AP1M1, AC020911.3, C19orf44, CALR3, MVB12A, AC010319.3, PIK3R2, ENSG00000268173, ENSG00000269145, ZNF529, ZNF529-AS1, ZNF780A, AC005614.1, ENSG00000269749, SERTAD1, AC010271.2, HNRNPUL1, ZNF221, CLPTM1,
RPS11, ZNF549, ZNF530, ENSG00000268230, ZNF497, ENSG00000269054, ENSG00000252211, FLJ33534, CIMIP5, WDR35, WDR35-DT, GTF3C2, GTF3C2-AS2, HNRNPLL, CHMP3, LIMS1, POLR1B, CCNT2, ENSG00000224043, MARCHF7, AC009961.1, METTL5, GLS, AC005540.1, BZW1,
BZW1-AS1, CNPPD1, ENSG00000290093, COPS9, RBCK1, PSMF1, AL110114.1, ZNF343, DYNLRB1, TTPAL, SYS1, SYS1-DBNDD2, PIGT, SPATA2, RPS21, RPS21-DT, PRPF6, RWDD2B, WDR4, HIRA, MRPL40, UFD1, CDC45, ANKRD54, JOSD1,
ATF4, EP300, AL008718.2, JAGN1, RPL32, CCDC174, ENSG00000283563, LZTFL1, AC099782.2, NBEAL2, GPX1, DCP1A, TFG, SLC33A1, ENSG00000284952, LOC105374174, SERPINI1, EIF5A2, RFC4, TFRC, ENSG00000232065, BLOC1S4, ZBED11, ENSG00000288606, PGM2,
ARFIP1, TIGD4, SUB1, ANXA2R, ERBIN, BTF3, ENSG00000272525, ZCCHC9, CKMT2-AS1, GIN1, PPIP5K2, SLC25A46, TMCO6, TAF7, ENSG00000288095, HMGXB3, TIGD6, NOP16, HIGD2A, MIR4638, ENSG00000271361, ENSG00000288612, AL138831.2, ENSG00000288904, PAK1IP1,
C6orf52, H4C13, ZSCAN9, POLR1C, YIPF3, ENSG00000111850, ORC3, RARS2, SNX3, ENSG00000286562, CEP85L, RPS12, SNORD101, VTA1, NMBR, RAC1, ENSG00000290835, YKT6, RFC2, MTERF1, LOC112267986, ZBED8L, FIS1, ENSG00000235354, ENSG00000228393,
IFRD1, CHPF2, TNKS, CHMP7, CCDC25, RNU6-1276P, ATP6V1H, UBXN2B, YTHDF3, ENSG00000270673, MYBL1, RPL30, ENSG00000288752, EIF3H, UTP23, SLC45A4, COMMD5, CDC37L1, CDC37L1-DT, IFT74, PLAA, APTX, NFX1, GBA2, RGP1,
EPB41L4B, SNX30, SNX30-DT, ARPC5L, URM1, ODF2, TOR1A, SETX, TTF1, REXO4, RNU6ATAC, TMEM203, NDOR1, GEMIN8, MIB2, TPRG1L, AL513320.1, LRRC47, DFFA, ZBTB17, NECAP2, LYPLA2, SYF2, AL031432.4, DHDDS,
NCDN, KIAA0319L, NASP, SCP2, NDC1, TM2D1, C1orf52, SLC30A7, PRMT6, SIKE1, ENSG00000244619, UBAP2L, LTAP1, IL6R, SHC1, RXFP4, ENSG00000289593, GPATCH4, METTL25B, ISG20L2, ETV3, BLZF1, NME7, CACYBP, LOC105371622,
RNPEP, SDE2, ENSG00000289341, TSNAX, TSNAX-DT, TSNAX-DISC1, ENSG00000287856, RBM34, ENSG00000289114, TFB2M, CNST, PRPF18, ARL5B, DNAJC1, WAC, ENSG00000254635, CUL2, ENSG00000226808, ZNF22-AS1, ZNF22, AL133551.1, POLR3A, STAMBPL1, BTAF1, CPEB3,
ENTPD1-AS1, TM9SF3, ENSG00000288844, BORCS7, ENSG00000270316, AL358790.1, GSTO1, MTG1, TSPAN4, ZBED5, ZBED5-AS1, PRMT3, ARL14EP, ARL14EP-DT, EIF3M, CELF1, TIMM10, TMEM138, CYB561A3, TUT1, ENSG00000255508, MTA2, INTS5, OTUB1, STIP1,
ENSG00000289486, PRDX5, TRMT112, ENSG00000289883, LAMTOR1, C2CD3, PPME1, TAF1D, BKGD, ENSG00000284057, MED17, PIH1D2, NKAPD1, DPAGT1, FYRD1, APLP2, STYK1, BORCS5, LOH12CR2, DDX47, H4C16, TWF1, PCBP2, ATP5MC2, SMUG1,
IKZF4, LEMD3, LOC124902953, ATXN7L3B, AC025257.1, ELK3, SART3, GIT2, MLEC, ABCB9, OGFOD2, ENSG00000256028, PGAM5, ZNF268, PARP4, RPL21, ENSG00000234772, ENSG00000275294, VWA8, VWA8-AS1, COG3, ZC3H13, CPB2-AS1, THSD1, AL442067.3,
TEP1, TOX4, RAB2B, MRPL52, GCH1, SLC39A9, ERH, EIF2B2, SPTLC2, PSMC1, WARS1, WDR25, SPG11, BLOC1S6, ENSG00000260170, GABPB1, ENSG00000244879, GABPB1-IT1, SPPL2A, PIGB, PIGBOS1, THAP10, LRRC49, STOML1, COMMD4,
C15orf40, ENSG00000288850, WDR73, VPS33B, VPS33B-DT, AC068831.6, ENSG00000284946, TSR3, GNPTG, ECI1, COG7, LOC124903667, HIRIP3, INO80E, ARMC5, E2F4, COG4, SF3B3, RFWD3, TMPOP2, CRK, DHRS7B, UTP6, RPL19, WIPF2,
EIF1, MRPL27, EME1, SRSF1, ENSG00000266086, ENSG00000279069, MKS1, LPO, LOC105371841, NOL11, PRKAR1A, WBP2, RMP24, ENSG00000278986, AC090409.1, TMX3, ZNF407-AS1, ABHD17A, UBXN6, ZNF558, MBD3L1, AC008734.2, ZNF562, PRKCSH, ODAD3,
WDR83OS, ENSG00000269590, PODNL1, DCAF15, SLC35E1, LOC105372295, MRPL34, UBA52, ENSG00000064489, RFXANK, ENSG00000213999, BORCS8, UBA2, LOC124904695, PROSER3, ALKBH6, ENSG00000248101, LOC101927572, MAP4K1, ENSG00000288919, ZNF226, AC138470.2, SYMPK, DHX34, ENSG00000288827,
PNKP, CTU1, ZNF175, PPP2R1A, ZNF160, ZNF579, ZNF460, ZNF460-AS1, CHMP2A, TAF1B, PPM1G, RMDN2, FOXN2, PSME4, FANCL, AC007250.1, AFTPH, ENSG00000260101, AC017083.1, ENSG00000257800, TSGA10, LIPT1, ENSG00000273155, SLC35F5, ACTR3,
MMADHC, MMADHC-DT, MTX2, ITPRID2, SF3B1, ORC2, ENSG00000183308, MFF, MFF-DT, TRIP12, FBXO36, ARMC9, PER2, ENSG00000283635, ASB1, AC016999.1, CAPN10, CAPN10-DT, ENSG00000256566, SMIM26, ENSG00000284776, HM13, BCL2L1, CDK5RAP1, ENSG00000288878,
RALY, RALY-AS1, TRPC4AP, ENSG00000235214, EIF6, ROMO1, NFS1, MANBAL, TTI1, RPRD1B, SERINC3, SAMD10, HLCS, MED15, PPM1F, ACO2, PHF5A, POLDIP3, Z93241.1, RNU12, MCAT, TTLL12, SETD5, RPSA, ENSG00000186448,
ENSG00000233509, USP19, RPN1, ANAPC13, CEP63, ENSG00000288700, COMMD2, ENSG00000290079, ECT2, ENSG00000272721, MAGEF1, LOC107986163, MAP3K13, RNF168, EXOC1-AS1, CENPC, HNRNPD, ENSG00000272677, HERC5, MTTP, TRMT10A, ARLN, SPRY1, BRD9, TRIP13,
ENSG00000188002, SDHAP3, RIMOC1, DEPDC1B, ENSG00000287434, AP3B1, AC026726.1, AC123595.1, AC123595.2, RFESD, FBXL17, ENSG00000286503, HNRNPA0, ZFP62, RIPK1, ENSG00000272277, BLOC1S5, BLOC1S5-TXNDC5, C6orf62, LINC02828, ZKSCAN3, MRPS18A, SNX14, UFL1, ENSG00000233797,
ATG5, WASF1, CDC40, SLC60A2, SLC60A2-DT, DNAAF5, AP5Z1, RNF216, ENSG00000188185, DDX56, CHCHD2, NSUN5, ENSG00000105793, ENSG00000280440, SRRT, PRKRIP1, ORC5, SLC37A3, LINC01003, PPP2CB, IMPA1, NBN, PIP4P2, ENSG00000253669, ENSG00000289653,
AC068228.3, FAM91A1, CYRIB, ENSG00000253720, CHMP5, BAG1, SPAG8, MELK, LOC105376034, ZCCHC7, DCAF10, AOPEP, AL157936.1, POLE3, C9orf43, RBM18, MRRF, GPR107, ENSG00000289226, NOTCH1, AP1S2, EIF2S3, RLIM, ALG13, AL691432.2,
RERE, MTOR, MTHFR, CLCN6, DDOST, PNRC2, ENSG00000284657, SRSF4, KHDRBS1, RBBP4, TSLIG1, MEAF6, SNIP1, GNL2, AL513220.1, YRDC, C1orf122, NDUFS5, DYNLT4, ENSG00000290041, BTBD19, LRRC41, UQCRH, SERBP1, USP33,
RPF1, DBT, ENSG00000230287, AC104506.1, STXBP3, LOC101928718, DDX20, RNVU1-14, AC245014.3, MCL1, CDC42SE1, MLLT11, PMVK, AL451085.1, CKS1B, SLC50A1, GON4L, SLC25A44, PPP1R15B, ENSG00000288934, RBBP5, NSL1, TATDN3, BROX, AIDA,
IBA57, LINC01132, ENSG00000290683, GDI2, AL596094.1, DCLRE1C, EIF4EBP2, ZSWIM8, MARCHF5, PAWRP1, ZNF518A, AC021037.1, KAZALD1-DT, PDCD11, ATP5MK, SHOC2, BBIP1, WDR11, WDR11-DT, TUBGCP2, ZNF511, ZNF511-PRAP1, RPLP2, RPS13, SAAL1,
ENSG00000255254, SVIP, AC006299.1, TRIM44, CLP1, WDR74, ENSG00000288852, FKBP2, LOC114841035, MEN1, FIBP, KLC2, LOC124902694, POLD4, AP003419.2, RPS6KB2, CLPB, ARCN1, ENSG00000289124, ENSG00000149557, ADIPOR2, TIGAR, FERRY3, RAD51AP1, EPS8,
STRAP, RECQL, GOLT1B, CPNE8, PPHLN1, HDAC7, ARF3, ENSG00000272822, ENSG00000258017, R3HDM2, R3HDM2-DT, RBM19, FBXW8, RFC5, POP5, ANAPC5, DIABLO, DENR, VPS37B, CLN5, ENSG00000283208, SPRY2, UGGT2, METTL17, CHD8,
ACIN1, C14orf119, BCL2L2, NRL, GMPR2, NEDD8, DNAAF2, ENSG00000214900, COX16, AHSA1, VIPAS39, EFCAB11, PAPOLA, ENSG00000260806, EIF5, ENSG00000291313, ATP5MJ, EMC4, SERINC4, HYPK, MFAP1, POLR2M, TPM1, ENSG00000259498, SLC24A1,
INTS14, SNUPN, JMJD8, ANTKMT, NAA60, SLX4, RSL1D1, ENSG00000263307, KNOP1, IQCK, RABEP2, CD2BP2, ENSG00000260219, RUSF1, RUSF1-DT, MON1B, ZDHHC7, COX4I1, EMC8, ZNF276, VPS53, MYO1C, MYBBP1A, SPAG7, AC004771.4,
ELP5, CTDNEP1, PER1, RPL26, ENSG00000263809, ENSG00000288750, ELAC2, COPS3, DRG2, CCR7, PTGES3L-AARSD1, RUNDC1, PTGES3L, NAT9, SLC38A12, MRPL38, CCDC137, OXLD1, HGS, ARL16, ARHGDIA, ZNF24, ELP2, SLC39A6, ENSG00000288917,
CNDP2, TPGS1, C19orf25, MIR6791, DNMT1, ZNF136, TPM4, POP4, GPATCH1, ZFP14, EIF3K, ARHGEF1, ZNF284, CLASRP, NOP53, CARD8-AS1, SPHK2, AKT1S1, TBC1D17, ENSG00000268889, ENSG00000289967, ENSG00000228323, ZNF865, ZNF470, ZNF470-DT,
ZNF550, LOC124904784, SLC27A5, RNASEH1, RNASEH1-DT, ENSG00000286905, SMC6, GEN1, BIRC6, NDUFAF7, CEBPZ, PRKCE, LOC105374593, SPRED2, AAK1, MCEE, MPHOSPH10, STAMBP, AC062037.3, IMMT, AC009309.1, AC110769.2, UGGT1, ENSG00000289982, ACVR1,
TANK, ENSG00000224467, SP3, DNAH7, FEV, CHPF, TMEM198, THAP4, ATG4B, DTYMK, ING5, SEC23B, DTD1, CST3, ERGIC3, SLC9A8, STX16, STX16-NPEPL1, HMGN1, TRAPPC10, CFAP410, AP001062.2, SLX9, LINC01547, POFUT2,
ENSG00000223768, PEX26, AC016027.1, ENSG00000288683, THAP7, THAP7-AS1, UBE2L3, ENSG00000233720, PISD, ENSG00000100101, NOL12, EIF3L, RPL3, SNORD43, MIEF1, ADSL, ENSG00000284431, CCDC134, PACSIN2, TRMU, THUMPD3-AS1, EAF1, METTL6, DPH3, OXNAD1,
ZNF35, PTPN23, PTPN23-DT, SHISA5, USP4, APEH, MIR5787, SUCLG2-DT, TOMM70, LNP1, MRPS22, COPB2, COPB2-DT, TIPARP, MYNN, EIF2B5, EIF4G1, RNF4, SH3BP2, SLC75A1, ENSG00000249673, UGDH, UGDH-AS1, OCIAD2, SCFD2,
MTHFD2L, USO1, SMARCAD1, SMARCAD1-DT, UBE2D3, ELF2, ENSG00000151611, CDKN2AIP, CENPU, PDE4D, ANKRD31, COX7C, LUCAT1, SLC12A2, SLC12A2-DT, ENSG00000289267, ARAP3, DELE1, ARHGAP26, PANK3, STK10, CPEB4, HNRNPH1, RACK1, ENSG00000288851,
H2AC9P, HMGN4, LINC00240, SKIC2, NELFE, LEMD2, TAF11, RPL10A, PPIL1, NFYA, RPL7L1, RNGTT, ENSG00000280277, ENSG00000289931, NDUFAF4, SERINC1, PKIB, ENSG00000279114, MED23, ENPP3, BCLAF1, LOC124901408, ERMARD, DYNLT2, PRKAR1B,
PSMG3, RNF216P1, FBXL18, HNRNPA2B1, ENSG00000259826, CDK13, PPIA, ASNS, TRIM4, PLOD3, ZNHIT1, DNAJC2, HBP1, CBLL1, CBLL1-AS1, TMEM209, SSMEM1, MKRN1, CDK5, SLC4A2, POLR3D, MIR320A, INTS9, HMBOX1, ELOC,
DECR1, DPY19L4, KLF10, AZIN1, ENSG00000253320, EXT1, MTBP, MRPL13, JRK, ZNF623, PLEC, RPL8, MIR6850, ZNF250, DNAJA1, PIGO, PIGO-AS1, ARHGEF39, CLTA, NAA35, ENSG00000289031, TSTD2, NCBP1, PRPF4, CDC26,
ZBTB6, SLC25A25, NAIF1, SPOUT1, PTPA, AL161785.2, LINC01503, TOR1B, POLA1, USP9X, RBM3, AC115618.1, PLEKHG5, PARK7, SZRD1, BX284668.6, ENSG00000290122, RPL11, ELOA, GALE, PIGV, RPA2, YTHDF2, ENSG00000289291, TOE1,
MUTYH, LINC00853, ENSG00000225506, KTI12, AL445685.1, ENSG00000285839, CPT2, CZIB, CZIB-DT, ANKRD13C, ANKRD13C-DT, LRRIQ3, FPGT, FPGT-TNNI3K, ZZZ3, AMPD2, LAMTOR5, LAMTOR5-AS1, HIPK1, HIPK1-AS1, VPS45, ENSG00000285184, APH1A, SETDB1, MRPL9,
OAZ3, ILF2, HAX1, PYGO2, ENSG00000271380, ADAM15, TRIM46, ASH1L, MSTO1, ATF6, ATF6-DT, GORAB, GORAB-AS1, DDX59, ANKRD16, FBH1, UPF2, MASTL, YME1L1, CREM, TFAM, MRPS16, ENSG00000227540, ZFYVE27, NHLRC2,
DCLRE1A, SEC23IP, EDRF1, EDRF1-DT, AL158835.2, GLRX3, BET1L, RIC8A, CARS1, AC108448.3, TAF10, EIF3F, TMEM9B, ENSG00000254860, WEE1, PIK3C2A, UEVLD, LIN7C, BDNF-AS, ACCS, CSTPP1, ZDHHC5, PRPF19, ENSG00000257052, FTH1,
ENSG00000279491, POLR2G, TMEM179B, AP001160.3, CDCA5, ZFPL1, MALAT1, AP000769.2, MAP3K11, CFL1, AIP, ANAPC15, SERPINH1, THAP12, GVQW3, PICALM, ZC3H12C, PTS, ARHGEF12, STT3A, NINJ2, DCP1B, AC005342.1, ENSG00000289229, TUBA1C,
ENSG00000258101, NCKAP5L, BCDIN3D-AS1, ENSG00000257477, PAN2, STAT6, FRS2, LINC02453, USP30, SUDS3, LOC124903031, RHOF, CRYL1, MICU2, EXOSC8, NUFIP1, GPALPP1, CAB39L, SETDB2, VPS36, SUGT1, SUGT1-DT, RAP2A, UBAC2, UBAC2-AS1,
PCID2, CUL4A, CHAMP1, BCL2L2-PABPN1, TM9SF1, ENSG00000288820, NEDD8-MDP1, EAPP, TRAPPC6B, MIS18BP1, KLHDC2, ZFP36L1, ENSG00000289626, ACTN1, TMED10, AL691403.2, ENSG00000259053, TSLIG3B, TMEM87A, GANC, ARPP19, LINC03065, MINDY2, MINDY2-DT, TLN2,
RAB11A, PKM, HEXA, HEXA-AS1, ENSG00000260729, ARID3B, AC105137.2, IMP3, AC105020.6, HMG20A, RPS17, ENSG00000278013, ENSG00000284803, SNHG21, AC105339.6, BTBD1, MIR4515, ENSG00000176700, ENSG00000291159, NTHL1, TSC2, ZNF200, ZNF263, ZNF75A, NUBP1,
ENSG00000289073, UBFD1, EARS2, ZKSCAN2, ZKSCAN2-DT, SRCAP, SRCAP-AS1, STX4, AC026471.1, SETD6, ENSG00000289004, IST1, PSMD7-DT, PSMD7, TSR1, ENSG00000289388, PFN1, ZFP3, ZFP3-DT, C1QBP, BACC1, EIF4A1, ENSG00000264772, TP53, MIR4521,
SMCR8, TOP3A, B9D1, MAPK7, AKAP10, STAT3, MLX, BECN1, MIR6781, DBF4B, DHX40, CYB561, VCF1, MTNAP1, JMJD6, METTL23, SEPTIN9, TBC1D16, VPS4B, ENSG00000266933, SBNO2, NDUFS7, SGTA, FZR1, DAPK3,
RPL36, ZNF266, ENSG00000287275, ENSG00000196605, FBXL12, ILF3, ILF3-DT, RAD23A, ASF1B, ADGRL1-AS1, TMEM38A, SMIM7, ENSG00000268790, COPE, DDX49, LINC00662, LINC02987, ZNF850, PSMD8, ECH1, SUPT5H, ZNF546, COQ8B, EXOSC5, BCKDHA,
PPP1R37, ENSG00000267348, CCDC61, PRKD2, AP2S1, RRAS, AP2A1, JOSD2, ZNF616, ZNF805, ZSCAN22, LOC105372480, ENSG00000267858, DDX1, SF3B6, FAM228B, CENPO, PTRHD1, ASXL2, WDR43, SRSF7, GEMIN6, THADA, PREPL, CAMKMT,
RPS27A, CLHC1, PNPT1, INO80B, INO80B-WBP1, EIF2AK3, SEPTIN10, SOWAHC, DBI, C2orf76, EPB41L5, RNU4ATAC, ENSG00000265451, ERCC3, AC068282.1, SFT2D3, VMA22, IMP4, DARS1-AS1, ENSG00000213160, HAT1, ZC3H15, OSGEPL1, OSGEPL1-AS1, GTF3C3,
MOB4, SUMO1, CYP20A1, ENSG00000289294, ABI2, METTL21A, PIKFYVE, LOC124906119, MIR153-1, UBE2F, SDCBP2, SDCBP2-AS1, ITPA, ENSG00000289494, SHLD1, APMAP, AL035661.2, PDRG1, ASXL1, EDEM2, UQCC1, OSER1, OSER1-DT, ZNFX1, ZFAS1,
SNORD12C, ENSG00000274760, ENSG00000277830, PTPN1, NFATC2, ARFRP1, ZGPAT, ENSG00000273154, MRPL39, AP001442.1, USP16, AF129075.2, ENSG00000237945, LINC01426, YDJC, ENSG00000224086, KIAA1671, TXN2, ST13, XPNPEP3, EMC3, ENSG00000291224, EFHB, RAB5A, MLH1,
EPM2AIP1, ELP6, TREX1, HEMK1, ABHD14B, RFT1, SUCLG2, TMF1, SHQ1, NSUN3, DHFR2, ARL6, ARHGAP31-AS1, ZNF148, ENSG00000289324, COPG1, LINC00886, RNA5SP146, LXN, KPNA4, KRT8P12, TNIK, MFN1, TTC14, TTC14-DT,
EIF4A2, AC112907.3, LPP, ENSG00000231770, TMEM44, ENSG00000229334, SENP5, ENSG00000289446, RUBCN, LRCH3, TMEM175, GAK, UVSSA, RGS12, SMIM20, TMEM33, ENSG00000249771, YTHDC1, GRSF1, AC093677.2, NUP54, ENSG00000286074, CNOT6L, MRPL1, WDFY3
